Organism: Homo sapiens
Source: Harmonizome dataset TargetScan Predicted Conserved microRNA Targets
Set type: microRNA
Association: target gene-microRNA associations predicted using conserved miRNA seed sequences
Measurement: association by computational motif search

Genes (506):
BHLHE41, SGK3, STRN3, PEG10, FAM20C, KDELR2, NPHP3, PPHLN1, C8orf44-SGK3, RAB12, YWHAZ, GAA, FHL2, FBXW7, TADA3, LRRC1, PDZD2, UGP2, SH3D19, RPL15, SYNDIG1, NIT1, TRAPPC13, STRC, ACOX1,
TEAD1, SCAF11, SLC25A3, SEPTIN8, JMJD1C, ARRDC3, FNIP1, KBTBD8, NEUROD1, TXNDC5, ZNF287, DYRK1A, CCDC28A, CDCA7L, MYRIP, PCOLCE2, RAB3GAP2, TEF, KMO, ERGIC2, AP1AR, DSTYK, FMN2, FAM133B, EMILIN2,
ARMC1, TCF4, HNF1B, ZBTB5, YIPF4, RGS3, KCNMA1, DCAF6, SNAI2, SHMT1, RBM47, KHDRBS3, PPCS, DPP10, SNAPC1, NPTN, ITGA5, FRY, ESRP1, GDF6, MAN2A1, FZD2, MINAR1, POLK, MTF2,
NSMF, ADAMTSL1, KALRN, BSN, MARCHF4, PITPNC1, ASH1L, NECAB1, CHD9, ADCY3, MYCBP2, BCL7A, BCAT2, IDE, GRHL1, SLC17A6, TWF1, TCF21, EIF5, HAS3, PPP1R37, ADM, IDH1, RGS16, TRMT9B,
NKX2-4, SGMS1, ITGAV, TNS1, NAGA, TAF1, PAX3, ARFGEF2, SYT14, PRPF40A, AFF1, SREK1, SETD5, PLXDC1, PLXNA4, DBT, MTURN, ZIC1, FZD3, FAM120A, UBE2O, RORA, RNF19A, NKIRAS2, KLHL14,
COG5, CRACD, TSPAN13, CD2AP, TSPAN12, UNKL, LIMCH1, CFAP44, TMEM87A, CCNC, SUFU, COX11, RFX1, HSPA4, YPEL2, NFIA, IKZF4, PDE10A, ONECUT2, MTDH, MBLAC2, GATA6, MOB3A, ZNF703, XPR1,
ACTB, RNF4, SPRED1, NFE2L1, AHSA2P, IKZF2, ZNF740, PALLD, FNBP4, FAM168A, MN1, SNX6, MBOAT1, PLK2, HCN2, PLEKHM3, ARID4B, NEXMIF, TAF4B, RNF114, NR2F2, NHLRC3, PDCD6IP, TMEM255A, CYLD,
NR4A3, PCDH19, GRIK3, CPEB2, PCDH20, RIC1, BNIP2, CLVS1, GATA2, NPTX2, PDE7A, FOXP2, ATXN1, RNF169, SLC35A5, ZNF512B, UNC5A, RNF7, ANKRD50, ABI2, MAP2K4, FCHO2, FGFRL1, DNAJB9, MAPRE1,
FAM222A, EPB41L5, XPO4, SCN3A, IGFBP5, VASH2, PHF21A, GFER, COL1A1, SORBS2, OTUD7B, BMAL1, NEFH, TMEM109, LMO7, RTN1, SLTM, FAM135B, REV1, TENM4, KATNBL1, BCL2L1, PRKAG2, WSB2, MTMR9,
CPEB4, CNNM1, PDS5A, ZNF3, NAP1L4, LYST, CSMD3, PCBP2, FLT1, HERPUD2, JAG2, ZNF503, PDE4D, LRRC8C, C2CD4C, STK38L, OSBPL6, DDX3Y, POLL, EGR2, CAMK2A, RBMS3, BCAS3, OSM, HNRNPA3,
DORIP1, AMD1, GPR180, CBLL1, ROBO2, GNPDA2, SHOX, ST3GAL5, KCNA1, HMGB2, FAM110C, CDKN1C, SEMA5A, S1PR1, FZD6, MYO1B, TP53I11, PTAR1, TIA1, ANKIB1, DLC1, IP6K1, RGS9, RIOX2, ANTXR2,
USP31, FLRT3, FOSL2, CEP41, ZFYVE21, GPBP1, ATP1B1, SCUBE3, NOX4, PTPRO, ARL5B, EIF3J, PCDH11Y, PCDH11X, VGLL4, HOXD8, TAPT1, TCP11L1, DPF2, RNF44, CLDN22, DSCAM, CDK5R1, RAG1, ROBO1,
NSF, SFXN5, SLC36A1, CCDC186, STAG2, KSR2, PAPSS2, SESN2, WNK3, SLC4A10, SRPRA, MTMR2, NSG1, REXO1, RAPGEF2, ISOC1, DCC, TCIM, SLC12A5, PER2, GDNF, C1GALT1, BAZ2B, INSIG1, ERI1,
SOS1, INTS6L, PKD2, ARNT, OSBPL9, MMD, SYNCRIP, PARD6B, REST, KIF5B, CTNNA2, TRAF3, SELENOT, CDC27, MYB, JOSD1, CRTAM, PTCHD1, ARB2A, PCSK2, FMR1, KPNA4, NFIB, PCMTD1, PPP3CB,
AFF3, PATJ, PITPNM2, VPS26B, GPR137C, STYX, E2F7, SZRD1, G3BP2, XRN1, CHKA, PURB, DACT1, BAGE3, BAGE2, PITPNA, OAZ3, EIF4G2, YAF2, NCOA2, NDFIP1, MKRN3, TSPYL4, SORBS1, UBE2B,
PDPR, UBE3A, CCNT2, NRIP1, CBFA2T3, NALF1, MYH9, RRBP1, CLCN5, PABIR1, DYRK2, PRDM8, GLCCI1, SENP6, NR2C2, KDM5C, LIMS1, MAP3K3, APPBP2, DDX3X, WNT5A, SLC41A1, SH3BP5, TP63, GPR85,
CEP68, NEUROD2, PHTF2, TCTA, BAGE5, USP22, WAPL, DOCK5, BAGE4, OPCML, CNBP, ZCCHC2, MSRB3, BAHCC1, TBL1X, CREB3L2, KLHL15, RAB9B, KLHDC10, DOT1L, AEBP2, UBE2E2, ZBTB40, HIVEP2, PIP5K1C,
APOOL, BACH2, BAZ2A, VPS36, ANKRD13C, TRAK2, ARL4A, SPIN1, GALNT1, ATXN7L1, ZNF618, ANKH, TRIM9, MME, CABLES1, KRI1, GABRE, FARP1, MEF2D, RCAN2, EML1, PTPRD, EML4, DCAF10, ENTPD7,
RAB2A, TAOK1, PALM2AKAP2, METTL8, CDHR1, TMCC3, DAB2IP, MTF1, DNAAF9, IL6ST, TPM3, FNDC3B, SLC39A10, ATP2B2, BCL11A, SH3PXD2A, RALGPS1, DUSP19, TENT4B, RB1, RAB3B, CTNND1, TECPR2, PCDH7, DAAM2,
TNPO1, MON2, ANKRD13B, PPP1CB, QKI, CTTNBP2NL, LUZP1, NMNAT2, UBE2H, EPAS1, MED1, ANKRD12, DLGAP2, SPATS2L, NOL4L, MACROD2, SKI, SCAI, IGF1R, SHISA9, BRWD3, HEMK1, C5orf63, KIF3B, NFIX,
AQP4, EEF2K, PHF6, TNNI1, ATXN7, TACC1

Gene list: hsa-miR-4325
Link: http://www.targetscan.org/cgi-bin/targetscan/vert_70/targetscan.cgi?mirg=hsa-miR-4325
